ammonia assimilation cycle
Mus musculus, miEAA, miRPathDB GO Biological process mature

microRNAs (1):
- mmu-miR-653-5p
